# TFIIB-class transcription factor binding

Organism: Drosophila melanogaster
Source: Gene Ontology annotations
Aspect: molecular function
Evidence codes: IPI physical interaction

Binding to a general RNA polymerase II transcription factor of the TFIIB class, one of the factors involved in formation of the preinitiation complex (PIC) by RNA polymerase II.

Genes annotated directly (1):
- Trf (TBP-related factor): enables, IPI with TfIIB PMID:9335336

Identifier: GO:0001093
Parent terms: is a RNA polymerase II general transcription initiation factor binding
